Gene set: zbtb4
Species: Danio rerio
Database: FishEnrichr library GO Biological Process 2018
Set type: genes annotated to a Gene Ontology biological process

Genes (33):
- carm1 (coactivator associated arginine methyltransferase 1)
- etsrp (ETS1-related protein)
- fev (FEV transcription factor, ETS family member)
- fli1rs (Fli-1 proto-oncogene, ETS transcription factor-related sequence)
- foxi1 (forkhead box i1)
- gata6 (GATA binding protein 6)
- gpbp1l1 (GC-rich promoter binding protein 1 like 1)
- hif1ab (hypoxia inducible factor 1 subunit alpha b)
- hif1al (hypoxia inducible factor 1 subunit alpha, like)
- kdm3b (lysine demethylase 3B)
- lef1 (lymphoid enhancer binding factor 1)
- myod1 (myogenic differentiation 1)
- nod2 (nucleotide-binding oligomerization domain containing 2)
- nr1d2a (nuclear receptor subfamily 1, group D, member 2a)
- nup107 (nucleoporin 107)
- pogza (pogo transposable element derived with ZNF domain a)
- prdm5 (PR domain containing 5)
- prmt8b (protein arginine methyltransferase 8b)
- pspc1 (paraspeckle component 1)
- rest (RE1-silencing transcription factor)
- si:ch211-261d7
- si:ch73-63e15
- sox11a (SRY-box transcription factor 11a)
- sox11b (SRY-box transcription factor 11b)
- sox4a (SRY-box transcription factor 4a)
- sox4b (SRY-box transcription factor 4b)
- suz12a (SUZ12 polycomb repressive complex 2 subunit a)
- suz12b (SUZ12 polycomb repressive complex 2 subunit b)
- tfap2a (transcription factor AP-2 alpha)
- thraa (thyroid hormone receptor alpha a)
- thrb (thyroid hormone receptor beta)
- usp13 (ubiquitin specific peptidase 13)
- znf143a (zinc finger protein 143a)
